ZNF100 (zinc finger protein 100)
Homo sapiens, ChEA3 tissue library, muscle

Content: genes co-expressed with the factor in samples of this tissue

Co-expressed genes (300):
ZNF429, ZNF506, MEIOC, AC073333.1, ZNF430, ZNF440, ZNF383, LY9, ZNF791, ZNF595, ZNF713, THAP6, ZNF527, CATSPER2, TAF8, ZNF674, LRRC74B, ZNF675, GPALPP1, NANOG, SGK3, UGT1A1, RP5-1063M23.3, ZNF774, ZNF549,
LCN15, ZNF493, C2orf92, ABCC9, SANBR, RP11-526A4.1, ZNF891, CRX, ZNF431, HYKK, PPP5D1P, SPP2, ZNF483, MRPS17P1, SEC14L6, RP11-586D19.1, IZUMO1, LINC02898, NLRP12, PDE12, CTCFL, RPS6KA5, MTO1, CYP4F8, METTL8,
SCART1, ZNF347, SHPRH, ZNF253, HTRA4, NWD1, KIR3DX1, MOGAT3, ZNF26, ZNF225, USP37, RP5-1000K24.2, AC024560.3, KLRK1, NPFFR1, TSEN2, NEK5, MCF2L2, CFAP221, ANKS4B, MYCBPAP, ZNF280D, GPR155, ATG10, MCPH1,
CFAP97D1, STRC, TMEM192, AL136097.1, PXMP4, RP11-111M22.2, ZNF714, GTF2IP7, ZNF273, COL28A1, HAMP, ZNF665, CCR4, KCNG4, TCEANC2, SCLY, RBM28, SPIB, LRRC57, ZNF70, CASP10, ZBTB8B, TRIM73, TCEANC, CATSPERB,
HINFP, ACSL6, ZNF445, ZBTB25, ZNF208, SLC28A2, C2orf81, RP11-484L7.2, ZNF726, SLC25A16, ARL17B, PTPN7, COX18, SLC4A5, AP005901.1, ZNF546, AP3B2, SPATA6L, VWA5B1, DLEU1, SPN, TYW5, ZNF382, RP11-47I22.4, ACKR2,
SLC35E3, MS4A10, OR7E94P, SSTR2, MEFV, CLEC2D, POC1B, DISP2, PLPP2, ALOX12P2, GPLD1, RP11-286N22.8, ACOXL, ZNF283, AC009060.1, ZNF43, AKR1B15, HELB, MORN3, CTD-2554C21.2, GTPBP10, USP49, DDX25, KANSL1L, CCDC198,
ZNF557, SCAI, ZNF620, RP11-307A17.2, GABPB2, SLFN12L, FAM221A, RP11-386I23.1, C12orf76, ZNF844, ZNF44, TSPAN10, PDCD6IPP2, ZNF626, ZNF264, CCDC30, ZNF200, ZNF101, RP11-402K9.1, MACROD2, UNC79, SHC4, CCT6B, RP11-9J18.1, TAS2R4,
CNR2, HCAR1, RP11-583F2.1, TVP23A, SFXN2, ZNF519, ZNF570, NOX5, ZNF793, CA5A, POU5F2, AMN1, HSD17B2, CYP1A2, RNF125, ZNF736, NLRC3, USP15, ZFP42, SACK1F, ZRANB3, ZNF7, EPPIN, SYCP1, RAD9B,
FAM227A, ARHGAP15, DPH6, ZNF529, WHAMMP3, LINS1, BCLAF3, ZC3H12D, RP11-226E21.4, SLC60A2, EYS, ICE2, ZNF66, SH2D3A, DRC8, OLA1P3, FAM47E, MMACHC, METTL2B, CEP43, EFCAB5, ZFP14, ZNF234, LCLAT1, ITK,
ANKLE1, TCF23, HTN3, RP11-124L9.2, FMO5, TSLIG3C, PDE6A, ICA1L, FRRS1L, ZNF169, KIF6, ZNF562, GSTO2, IL12RB1, AP4S1, AC073065.3, ZNF480, C4BPB, ZNF670-ZNF695, CLEC7A, ZNF141, SMG1P7, TMEM106B, ZDHHC15, EPC1,
ZNF708, CD226, PIAS2, MTPAP, NOPCHAP1, CYB5R5, ZKSCAN3, TMC2, FAM186A, ADH4, AP002962.1, ZNF826P, TTC7B, ZNF107, KLF8, SLC6A20, RPAP2, ABRAXAS1, TMEM236, ACTR3B, TCAF2, PAAF1, GLB1L3, PLEKHD1, TMPRSS11BNL,
PIGL, TPH2, STMND1, SPIRE2, NFX1, CCDC144BP, NRDE2, ACBD7, YAF2, XRCC2, ERVW-1, INO80C, AMD1P4, MPLKIP, SLC14A2, NEDD4, ZNF37A, KCNMB1, GALR1, CYP27C1, THUMPD1, PTH2R, ATP9B, CTB-134H23.3, GPR82
